Gene set: PMC4797273-supp Gkv1281 nar-02445-met-n-2015-File009.xlsx-Supp Tab S5 SP1-TF-Unnamed 19 SP1
Species: Homo sapiens
Database: Enrichr library Rummagene transcription factors
Study: PMC4797273
Set type: gene sets mined from supplementary tables of open-access papers
Resource: https://rummagene.com/

Genes (60):
- ATF2 (activating transcription factor 2)
- ATF3 (activating transcription factor 3)
- BATF (basic leucine zipper ATF-like transcription factor)
- BCL11A (BCL11 transcription factor A)
- BCL3 (BCL3 transcription coactivator)
- BCLAF1 (BCL2 associated transcription factor 1)
- BHLHE40 (basic helix-loop-helix family member e40)
- CBX3 (chromobox 3)
- CEBPB (CCAAT enhancer binding protein beta)
- CEBPD (CCAAT enhancer binding protein delta)
- E2F6 (E2F transcription factor 6)
- EBF1 (EBF transcription factor 1)
- EGR1 (early growth response 1)
- ELF1 (E74 like ETS transcription factor 1)
- EP300 (EP300 lysine acetyltransferase)
- ETS1 (ETS proto-oncogene 1, transcription factor)
- FOXA1 (forkhead box A1)
- FOXA2 (forkhead box A2)
- FOXM1 (forkhead box M1)
- HDAC2 (histone deacetylase 2)
- HNF4A (hepatocyte nuclear factor 4 alpha)
- HNF4G (hepatocyte nuclear factor 4 gamma)
- IRF4 (interferon regulatory factor 4)
- JUND (JunD proto-oncogene, AP-1 transcription factor subunit)
- MAX (MYC associated transcriptional regulator X)
- MBD4 (methyl-CpG binding domain 4, DNA glycosylase)
- MEF2A (myocyte enhancer factor 2A)
- MEF2C (myocyte enhancer factor 2C)
- MTA3 (metastasis associated 1 family member 3)
- MYBL2 (MYB proto-oncogene like 2)
- NANOG (Nanog homeobox)
- NANOGP1 (Nanog homeobox pseudogene 1)
- NANOGP8 (Nanog homeobox retrogene P8)
- NFATC1 (nuclear factor of activated T cells 1)
- NFIC (nuclear factor I C)
- NR2F2 (nuclear receptor subfamily 2 group F member 2)
- PBX3 (PBX homeobox 3)
- PML (PML nuclear body scaffold)
- POU2F2 (POU class 2 homeobox 2)
- REST (RE1 silencing transcription factor)
- RUNX3 (RUNX family transcription factor 3)
- RXRA (retinoid X receptor alpha)
- SIX5 (SIX homeobox 5)
- SP2 (Sp2 transcription factor)
- SRF (serum response factor)
- STAT5A (signal transducer and activator of transcription 5A)
- TAF1 (TATA-box binding protein associated factor 1)
- TAF1L (TATA-box binding protein associated factor 1 like)
- TAF7 (TATA-box binding protein associated factor 7)
- TCF12 (transcription factor 12)
- TCF3 (transcription factor 3)
- TEAD4 (TEA domain transcription factor 4)
- THAP1 (THAP domain containing 1)
- TRAT1 (T cell receptor associated transmembrane adaptor 1)
- USF1 (upstream transcription factor 1)
- USF2 (upstream transcription factor 2, c-fos interacting)
- YY1 (YY1 transcription factor)
- ZBTB33 (zinc finger and BTB domain containing 33)
- ZBTB7A (zinc finger and BTB domain containing 7A)
- ZEB1 (zinc finger E-box binding homeobox 1)
